# increased ileal goblet cell number

Organism: Mus musculus
Source: Mouse Genome Informatics, Mammalian Phenotype annotations of single-gene genotypes

increase in the number of goblet cells in the ileum

Genes whose perturbation gives this phenotype (1):
- Lpo (lactoperoxidase): Lpo<em1Zlu>/Lpo<em1Zlu> PMID:34127712

Identifier: MP:0014224
Synonyms: ileal goblet cell hyperplasia; increased ileum goblet cell number
Parent terms: is a abnormal ileal goblet cell number; is a increased intestinal villus goblet cell number
